Disease: immunodeficiency 98
Species: Xenopus tropicalis
Database: Alliance of Genome Resources disease annotations
Description: A combined T cell and B cell immunodeficiency that is characterized by recurrent infections associated with lymphoproliferation and autoinflammation in the first decade of life and that has material basis in hemizygous mutation in the TLR8 gene on chromosome Xp22.
Identifier: DOID:0061068
Synonyms: IMD98; inflammation, neutropenia, bone marrow failure, and lymphoproliferation caused by TLR8; INFLTR8; X-linked immunodeficiency 98 with autoinflammation
Parent terms: is a X-linked recessive disease; is a combined T cell and B cell immunodeficiency; is a Hereditary Autoinflammatory Diseases
Evidence codes: IEA electronic annotation

Associated genes (2):
- LOC100495962 (toll-like receptor 8): implicated via orthology, IEA based on TLR8 (Hsa)
- tlr8 (toll like receptor 8): implicated via orthology, IEA based on TLR8 (Hsa)
